Organism: Homo sapiens
Source: miEAA, GO Annotations indirect mature

microRNAs (2):
hsa-miR-877-3p hsa-miR-7-5p

microRNA set: phagosome-lysosome docking (GO:0090384)
